GO term: positive regulation of cellular component organization
Species: Homo sapiens
Database: Gene Ontology annotations
Description: Any process that activates or increases the frequency, rate or extent of a process involved in the formation, arrangement of constituent parts, or disassembly of cell structures, including the plasma membrane and any external encapsulating structures such as the cell wall and cell envelope.
Identifier: GO:0051130
Synonyms: positive regulation of cell organisation; up regulation of cell organization; up-regulation of cell organization; upregulation of cell organization
Parent terms: is a positive regulation of cellular process; is a regulation of cellular component organization
Regulates: positively regulates cellular component organization
Child terms with annotated genes: positive regulation of organelle organization (467); positive regulation of very-low-density lipoprotein particle remodeling (2); positive regulation of protein-containing complex assembly (190); positive regulation of cell projection organization (326); positive regulation of protein-containing complex disassembly (36); positive regulation of integrin biosynthetic process (3); positive regulation of endocytosis (158); positive regulation of synapse structural plasticity (3); positive regulation of syncytium formation by plasma membrane fusion (15); positive regulation of phospholipid translocation (5); positive regulation of erythrocyte enucleation (1); positive regulation of synapse maturation (8); positive regulation of inclusion body assembly (4); positive regulation of chylomicron remodeling (1); positive regulation of cell-substrate junction organization (32); positive regulation of hyaluranon cable assembly (3); positive regulation of postsynaptic membrane organization (4); positive regulation of presynaptic membrane organization (2); positive regulation of synaptic vesicle membrane organization (14); positive regulation of cell junction assembly (86); positive regulation of supramolecular fiber organization (161); positive regulation of extracellular matrix organization (33); positive regulation of iron-sulfur cluster assembly (1); positive regulation of adherens junction organization (2); positive regulation of membrane tubulation (3); positive regulation of neuromuscular junction development (3); positive regulation of tight junction disassembly (5); positive regulation of membrane invagination (13); positive regulation of mitotic nuclear envelope disassembly (1); positive regulation of presynapse assembly (2); positive regulation of plasma membrane repair (3); positive regulation of synapse pruning (1); positive regulation of blood microparticle formation (2); positive regulation of barbed-end actin filament capping (1)
Aspect: biological process
Further genes annotated only to more specific terms: 1024
Evidence codes: IEA electronic annotation

Genes annotated directly: involved in, IEA (16):
PAFAH1B1, CDC42, TGFB1, INSR, TGFB3, ARAP1, P2RX7, GRN, ADD1, HIP1R, ARPC2, ATR, HDAC6, TGFB2, PTPRJ, FMR1
